# AR (androgen receptor) (part 1 of 5)

Organism: Homo sapiens
Source: TFLink, small- and large-scale evidence

Targets (18139):
SPR, TOMM7, OR13C2, CCR3, FBXW2, RPS15, MPZL3, HAMP, ABCC9, DLK1, FAM124B, TBC1D12, HAUS8, PLA2G12A, APOBEC3B, EFCAB3, TBC1D2B, RPL17-C18orf32, VCPKMT, MAGOHB, IFI30, FOXO4, GALK1, OR2A25, RSKR,
ANKK1, EXOC6, RFX1, MRPL30, KRT10-AS1, OR9A4, CCDC144A, TAS2R30, KCTD17, ZNF792, NFX1, WDR77, ABCD3, RAD23B, VPS18, ZMAT2, YTHDC1, CHODL, KRT24, AFDN, CLEC3B, CDYL, ADCK1, NCKAP1L, SAMD8,
SLC35F3, PI4KB, DST, PLAGL2, GNMT, ARF1, GNL2, AP5Z1, LOXL1, APOL1, ZFP42, UBE2E2, ACTR1B, RFX4, SLIRP, YME1L1, GOLGB1, ZNF22, ANGPTL2, TAT, OPN3, TIMM17B, NEK11, ADAMTS6, SRXN1,
IL12RB1, ORC4, CDH23, SLC16A8, OGDHL, OTUD7B, LMNB1, ADRM1, HCFC1, AHSA1, C11orf16, GPR162, HS3ST2, ZNF33A, SPATC1L, CLECL1, ZFPM2, UTP14A, KNL1, SELENOI, HNRNPA1, EFCC1, PPP1R1B, ZCCHC2, CD1D,
CTU2, SH2B2, EID1, RUMY2, SMIM32, HOMER1, KIAA0513, RNFT1, IL1A, TLR4, CDC50A, NAALADL1, ANKRD28, RBM44, ADNP2, TMEM169, HSF2, GSTT2, COL17A1, MAPRE1, PCYOX1, BRINP1, PRDM2, ZNG1F, CLDND2,
DNAJC24, USP41P, SGK1, MOSPD2, UBE2Z, ERICH6B, CMA1, EXTL1, HOATZ, TTC7A, CMBL, CIMIP2B, ZDHHC4, OR6K3, SH3BP1, EIF4A3, ERLIN1, GKAP1, ZNF280C, C1GALT1, OIP5, PRAC1, ONECUT3, RBMX, LYAR,
CWC22, CMAS, BTLA, LILRB1, CD320, TEX36, TCN1, TRAF1, CYP46A1, SLITRK2, CCNG2, TOM1L2, NLRP8, PRSS53, AKR1B10, ZNF282, SELENOS, RALGPS2, TRAV18, SPRYD4, TMEM101, RDH10, PUM3, MLC1, GNA12,
RIPOR3, RNF112, CPNE9, CAND1, FAM86B2, LOC102723971, TASL, TIA1, YJEFN3, SSC4D, CCDC124, NTRK2, PABPC4, GBX1, ASTN2, NOMO2, WASHC2A, AGPAT3, CABP1, ILKAP, ST6GALNAC1, EEPD1, JTB, SPAG5, PSG1,
RUNX1, KCTD1, KAT6B, PTPN13, TAPBP, RTEL1, SELENON, KIF20A, DYNLL2, TNPO1, SST, FSHB, UBAC1, C10orf120, RPL27, HHLA1, ADGRG6, TFAP2B, SCN11A, TNFSF13B, KDM4B, HOXB5, PSMD13, PCSK1, MAB21L3,
ESYT2, CHMP1B, ATP1B2, EQTN, BTBD6, ASIC1, CFAP119, FAM162B, APOA5, SYTL1, EDEM2, ZNF777, SSR3, POLR2J, SHANK1, MISFA, DIRAS2, C9orf43, GGPS1, TRIM65, LRP1, NDNF, LIN28A, RGS14, MEX3A,
LRRTM4, CADM1, TOR1AIP2, TMPRSS11A, ZNRF3, RTN4IP1, STOML1, PTGDR2, FBXO41, UIMC1, MLXIP, NT5DC4, NPHP1, FOXN2, KATNB1, KAAG1, UBE2E3, IGSF9, SNRNP70, GIPC2, TELO2, CSAD, TSPO2, HEPN1, ZSCAN9,
KIAA2013, LSM3, PIGL, SLC6A18, OR10C1, RNF32, MSLN, FFAR3, IGKV5-2, LGALS1, SNX18, HERC6, SERTM1, CDCA7, TMEM106A, ZNF789, GPRC5C, MFGE8, FKBPL, MED25, TCF3, MATCAP1, CDK2, EIF4A2, GGH,
RBM42, COL28A1, QRSL1, SLC24A5, HSPA14, KYNU, PRDM4, SH2D1B, LACTB2, BBOX1, EFCAB8, MOCS2, DTX2, AQP9, DTL, L1TD1, BICDL1, VGLL2, MINPP1, ROPN1B, MTIF3, DEPDC5, PDLIM3, CXXC5, IL34,
DHX8, MED13, XIRP1, ZNF362, GJA1, TSPAN10, TSLIG3B, TSLIG3C, ZSWIM1, ADAT3, FLNB, PIK3C3, HDAC10, PPP2R5C, FOXP2, RNF39, ACSL4, VDAC2, PI4K2A, TMEM234, GORAB, SPRYD7, C10orf143, KRT6B, LRRC32,
ZNF207, HMGN1, KLHL42, HSPA6, SAG, DPP4, P3H3, USH2A, SLC5A2, PERP, ZNF219, PISD, DTNA, INSL4, SLAMF7, IFIT2, EGLN1, PLCD1, CA12, GYG2, BSN, NMB, A2M, KDR, ARHGAP9,
PRR19, MORF4L1, NDUFC2, TRBJ1-1, BECN1, HRCT1, MRPL1, IFITM3, CCDC178, MYO16, CHAC2, CTXN2, PDE6G, CAPNS2, TMA16, PROKR2, PTH2R, ASAP1, C19orf25, SLC34A3, SURF1, A1BG, IFNA14, PHYHIP, CTH,
CENPQ, NDST3, PPP2R1A, NRXN3, TOR4A, EGR4, ZNF134, TESK1, HSPA13, RPS16, GMPPA, KRTAP10-1, GLDN, UBE4B, HPGD, NAP1L1, TMEM61, TSHR, TVP23B, NOG, TFDP1, HEY2, ZNF594, SLC35F1, PEBP1,
ARHGAP31, PDE8A, BAG6, MARCHF4, UBTD2, OGFRL1, SOCS7, ARLN, FKBP9, ARHGAP20, ABCF1, GPR151, DIPK2B, SUSD1, TRMT6, FBXO34, C10orf53, COL26A1, HNRNPD, MEDAG, MPP7, ITGA8, SPMIP8, RBP4, KDM7A,
AKNA, GRXCR2, SOX3, KHDRBS3, SNAPC4, TGDS, VPS13B, CD99, DCP1A, GPR157, RAB9B, PTTG1, SLC35E2A, SKA1, CYP24A1, CGB7, IGFBP4, FBLN7, CPNE4, MAP4K4, AMIGO3, PRKAA2, VGF, ACSM3, TRAPPC2L,
FABP1, MED7, HPS5, URGCP, SHISA4, HAPLN2, RGPD5, HMGA1, NOTCH1, EGLN3, CHD2, AKAP8, NPRL3, KCNQ5, CYP4A22, DDIT3, PMM1, RIMKLB, IL17RD, GRIK5, CDK3, IL15RA, FGR, MRPL32, TRRAP,
ATP6V1E2, TNKS2, HPSE2, RTTN, KLB, SP8, KRTAP2-2, ATP13A3, NET1, SDF4, TEN1, CORO2A, LPAR5, C1orf198, PCLAF, GH2, MIA, ZNF70, OR56A5, TFAM, SLC4A3, GNPAT, ACSL5, DIS3L, SF3B5,
COIL, HOXC8, AMDHD2, CACNB2, KCNN3, ZNF331, NKPD1, CLCNKB, ARF5, TOPBP1, TASOR2, OR6B2, NXPH2, ARL4D, SLC26A8, PTAFR, NTSR2, SLC10A3, IFT54, HSF2BP, CDH11, SLC1A3, TRIM41, MICB, PASD1,
LYSMD1, WDR45, FUT4, CLASRP, DHRS3, FFAR1, RPS18, MRPS25, LSM10, PRUNE2, NBPF14, ALS2, OR5A1, SP5, CCDC196, IGLV1-40, ZNF71, C19orf38, CDKN2A, FDFT1, GPA33, ANGEL1, TNFRSF8, OCRL, TRPM8,
DNHD1, EEFSEC, EIF3G, INPP5E, RNF216, GIPC3, CD160, OSR1, SLIT3, FOXI2, RET, DIP2B, ARAF, CREBL2, ODAD3, IFT70A, EIF4G1, ZNF34, SPRR3, UGT1A1, LINC02693, LPAR4, SIAH1, RABEP1, TMIGD2,
TERB2, TNFRSF6B, NBPF15, ACTN3, GFER, AKR1C1, CINP, MCM10, SRGAP2B, RAI14, CRLF1, FAM110C, MSTO1, TNIP2, TAB2, ZNF770, MMP23B, INVS, OSBPL1A, TM2D2, ANAPC7, RBM27, MTMR1, ITGB8, ANTXR2,
SRPK2, TRAM1L1, POLDIP3, FAM25G, NCDN, GATA6, SBSN, NIBAN2, ETFDH, LSM14A, WDR13, CIMAP1A, SCO2, TDG, PIK3CD, SERPINA6, USP10, ADGRF4, HMGB3, RRBP1, UPF2, FBRS, CFAP210, EYA1, MOB4,
N4BP2L1, CNOT7, CFHR3, MORN2, UGT1A6, VMA21, IFIH1, URI1, BRD2, NLRP5, RSAD2, CLPB, HBZ, POLR1D, EEF1B2, HMG20A, TMCO4, C12orf76, ALDH7A1, MYH6, HDAC5, DEFB115, AHRR, GHSR, PLA2G2A,
ZNF670, GEMIN4, SAMD12, MPHOSPH6, HSDL1, TRIM6-TRIM34, CCDC110, OR13C5, SERINC1, KLK8, RNF182, TG, SEC23B, RSPO4, TSC22D2, AGTPBP1, ZNF277, ZNF354C, KCNK12, HM13, SLC25A31, SCN2A, ZNF683, COP1, RAB11FIP5,
DAD1, ZNF10, FAM86B1, LYST, RHEBL1, ADSS2, AIRE, FOXF2, MYO7B, KCNIP4, ZNF77, CALN1, NUMB, VTA1, TFF2, NPY5R, HCAR1, ADGRE2, ZNF550, AVPR2, ZYG11B, TP53TG5, TRIM25, KRT14, IFT70B,
PPFIA1, TLR7, MACROH2A2, OR9G4, C2orf76, ELL3, LRRC20, TEX52, TTC9C, CENPW, DNAJC30, MPEG1, CRYL1, TLE2, LTV1, NGFR, DMRTA1, COL11A2, PRKCA, MAGIX, CSTA, SYNGR3, NOTUM, TMEM176A, TMEM38A,
ENO3, ZNF268, GSK3A, LZTR1, FHIP1A, C11orf96, CRIM1, TMEM86B, RPAP1, SPINDOC, BNIP5, RPS6KL1, HLA-F, SFT2D2, FKSG49, CFAP46, TRAPPC2, HTD2, FPGT, NR2F2, CLHC1, BCR, DNM1L, GUCA1A, DKK1,
LPAR3, TRBV28, STBD1, IL40, LONRF1, UFM1, CCDC34, NSD2, SSC5D, NR3C2, EXOC3L2, GRK1, SLC22A4, RPL3, SEC13, POTEH, TRIM35, APOOL, SPRED1, CNGB1, NLRP7, CYB5D2, TCEAL7, ZNF718, LAPTM5,
HOXC10, CEP250, ITLN2, SLC18A3, DNAH1, TRBV2, RFX2, KCNJ12, CARNMT1, EIF3K, GYS2, POFUT4, SMR3B, DNAJC12, SYT1, MT-CO3, LEFTY2, CDK5RAP3, C19orf53, FAM204A, ARHGAP23, GABRP, ASPHD2, CIBAR2, CTXN3,
LYG2, DHX33, ZBED2, CCNL1, DNAAF10, RAET1L, TGFBRAP1, GCM1, CRB3, KRTAP12-3, MRPL46, PGGT1B, IFITM5, NIPSNAP3B, ABI2, PADI1, MEPCE, ZMAT5, HSPA5, PRELID1, NANP, TRAK1, SUPT6H, PSG4, CACNA2D3,
LRFN5, ALS2CL, POLR2H, LSMEM2, PPP2CA, TMEM38B, TMTC1, MTCH2, NSMCE2, TBC1D31, ZBTB3, MARK3, MMP9, CXCL1, PDCD6, WDR82, HRNR, ZNG1C, CCDC66, C1orf116, CITED1, CHCHD1, XKR5, OR10S1, PPTC7,
PRCP, SNCG, ALDOC, ADGRL1, DBX2, SPTLC3, ZMYM5, AK1, RUSC2, HIP1R, UVRAG, SLC44A3, ATP13A1, HRG, RPS4X, PIGM, SLC66A3, ZBED6, TRMT10C, SMIM38, SSBP2, DBN1, OR4D11, CHRM5, GNRH1,
CABLES1, BTN3A1, DUSP12, HSPE1, CYP4B1, PIWIL2, HRH2, CHLSN, ABITRAM, KRTAP12-2, GATD3B, NKAPL, ADCY3, VBP1, PRPF19, DCLRE1A, MUC7, FKBP14, DUS1L, GPR25, RAVER1, TMC3, BCL2A1, RSRP1, UCP2,
ZNF169, SERPINA10, TANK, OR5B21, C2orf81, MCRIP1, TMEM97, TAC3, RBFOX2, PECAM1, RGS4, ANP32E, NR1H4, TPM1, SLC25A16, CPT1B, SETDB2, COX7A2, ARAP1, STH, KPTN, TBK1, CNST, SPACA5, VPS72,
HOXB6, TMEM131, MTMR10, ANXA9, ODAD4, MAK16, DNAJC11, CEP78, VENTX, SLC37A2, ZBTB11, EPM2A, FBXO25, DELE1, CTNNBIP1, CA7, TNS2, KLHL3, PPARGC1B, SLC17A5, MRPS17, BUD13, ZNF708, MSL2, ARHGAP12,
PLCE1, MLNR, PYGO1, IFI6, CAPN10, RBP3, ADGRF1, APBB2, INSM2, MAPK12, ANKRD13C-DT, EDC4, SMIM10L2B, ZXDC, ADM, SACK1H, KCNN1, IRAK1, CPEB2, ANGPTL1, SMIM24, CDK13, TXN, MSI2, TMED3,
PAGR1, VAMP2, GATM, CD70, SOCS5, NEFL, LPXN, KRTAP9-1, HLA-DMB, UTS2, SLC5A6, ZNF541, OR52J3, OR8I2, LMTK2, ATG7, OR51S1, ZNF776, NCBP2AS2, MADD, LGALS4, POLR2K, LRRC40, ARID3B, WDR45B,
SRI, SLC26A5, GEMIN6, PLA2G6, ELF3, RER1, FZD1, BRD4, HINT3, PRSS8, DPH2, PTPRH, WNT5B, CRADD, CLASP2, SUCLG1, PYURF, ANGPTL6, PLCD3, ASB1, BBS4, EPHA8, CELA3B, CHMP2B, ULK1,
TMEM209, COL23A1, MCEE, ATP8B2, NDST1, UBASH3B, CPE, UGGT1, TIGD7, SYT10, MYBPH, PIGQ, FAM20C, CAMK1D, SYMPK, ELFN1, ZNF638, PADI6, KCNJ10, RORC, RAB39B, HSD17B4, MCIDAS, HCAR2, INAVA,
ITGB5, CCKBR, STX11, EPG5, PRR7, CDH8, NUDT8, NOL11, RB1, SLC51B, MDH2, MRPL10, DBR1, NDC1, CFAP107, RBBP7, EPM2AIP1, P2RY1, ZNF568, SINHCAF, SH2B1, BHLHE23, AP5B1, DNAH9, FASTKD1,
SNX15, ZNF786, TACR2, MYL6, TGIF1, PDC, ORM2, SEZ6L2, PEX39, MCM4, NEXMIF, AAK1, ORAI1, RGS9BP, PPP1R37, BAX, SDF2, CHID1, SSBP4, SLAMF6, NSF, IFRD1, GNB2, ANKRD34C, TNF,
ATP1A3, SLC36A4, APEH, SOX12, GNAI1, TMEM44, PLPP2, BRWD3, KCNK2, MAP4K2, CCDC51, APTX, FAM194C, MEX3B, DHX35, SMC5, CDC42BPB, TBC1D1, TBX10, C1orf94, PARS2, RDH11, ARHGAP35, RBM38, PPP1R3A,
ASB18, OAZ3, PPP1R35, ATL3, HEY1, PTPRN2, WWC1, ERCC2, DYNLT4, SNX5, NEIL2, KATNA1, CCDC163, PEA15, CCDC27, MT1B, MINDY4B, CDR1, MMP11, PDE6A, ABCA9, ZNF611, ADAM2, HSPA12B, SRPX,
CDC34, PDPR, SMC1B, KNTC1, TLK1, PRICKLE2, RALA, VAMP7, INTS10, CFB, GYG1, OVCH2, EDIL3, FAM182B, OR5M11, INA, RCC1L, MS4A6A, CLCC1, UBE2G1, CPXCR1, GRHL2, TMEM215, ALG10, HAGH,
TRIM9, ZNF784, TRA2B, DARS2, PRPF38A, NME8, MAN2A1, C2orf68, DMRTB1, GLRX3, GSTA5, ABCC3, DENND6A, ODF2L, NANOS3, C6orf120, ACHE, TAF4B, C17orf67, FAM221A, HEMGN, OSGIN1, H6PD, IGHV1-24, SLC26A1,
ATP13A4, ATP6V1H, SHPK, EBF2, VSTM4, STAT5B, ELMOD1, UTP23, IFT56, ZSWIM3, GCNT4, ADIPOQ, DSG2, PRPF38B, CYP4F8, TMEM184A, POLE4, ATP5F1B, ARF4, BST1, AP3M2, MPPED2, TCEAL2, TMPRSS7, TGFB1I1,
CHPF2, ETF1, ZBTB10, TAC4, ANKRD36B, PACSIN3, OR2L5, AGFG1, ERAP2, NAT2, SLC22A14, LIM2, SCMH1, CEP85L, JAK3, ZBTB42, FAM219B, EMC1, PET117, FCHSD2, PNMA1, PRRT3, OLIG1, CHCHD2, SLC2A13,
SKIC2, PPP3R1, MRTFA, CCL25, MS4A12, LILRB3, CRYAB, SMIM20, AMDHD1, GATA4, ZNF775, CLIP3, DAGLB, IL12A, RPL41, ZNF707, CLIP1, SOD3, ATP7A, TLK2, AHR, GTF2E2, ADCY2, ZBTB6, CNTNAP4,
STAG3, SULF2, MSANTD1, ZBTB41, CNTNAP3C, MTMR11, CELA2B, KCNAB1, TM9SF3, KRTAP24-1, ANKDD1A, IFT81, UBXN7, KRTAP11-1, CERS6, POLR1G, SHMT1, P2RX5, RPUSD4, PRM3, DNAI2, GMEB1, PDE10A, ITIH2, WDR43,
NOBOX, TRDMT1, BCDIN3D, SLC4A7, WNK4, S100A16, RAP2C, EEF1D, GRIP1, INO80C, RNASE8, CAP1, TRAV7, NCS1, SLC9A8, ZFR, ZNF559, C6orf118, EI24, HNRNPH1, SPATA31A7, FAF2, PDZD9, KHDRBS2, SYNPO2,
GGT6, RGPD1, DERL2, POC1A, THSD8, ASB7, TBX19, AFG2B, MYBPC2, PHLPP1, MTPN, SYNJ2BP, NKX3-1, PDCL2, GPR108, ZNF473, OCM, NPM2, EPHB1, UGT2A3, NCOR1, SART3, TACR1, OR51A2, MED21,
FAM229A, COL1A2, CD200, PDCD2, SH3BGR, DLX4, PSMB1, MYO1H, KEL, TRIM27, IQGAP3, PRIMA1, ENTR1, TMEM65, MYL11, PNO1, PIWIL1, OR4A5, ERVV-1, RRAGA, ZSCAN26, CACNA1E, TRABD, IMPG1, ZNF705A,
ZNF14, E2F6, RPL30, KLHDC7A, FBXL20, EVA1B, LRAT, RSPH6A, SPEF1, GPBAR1, PDP1, EGFL7, PQBP1, MYH4, FZD2, FARP2, PINLYP, CRACD, ESS2, TRUB2, FTO, PKIG, BOC, PCDHB11, CACNG1,
GDPD3, HNRNPUL2, OR10G2, CITED2, RAB35, TM6SF2, TMX1, ANXA2, PNP, NMD3, TMEM252, NADK2, OLA1, UBE2G2, ASPA, FOXA3, GULP1, AIFM2, DNASE1L3, GNG7, FBXO32, COA1, CSF2, MOV10, QNG1,
ACVR1C, TREX1, SACK1E, EPGN, ZNF618, ELAVL4, PPP4R3B, NEK5, IRF2BPL, IKBIP, ORMDL3, STRN, TNFRSF10B, YPEL5, PEG3, ALOX15, CLEC19A, STARD10, LAPTM4B, ZNF648, XRN1, COLGALT1, LMOD1, CHD8, RYR2,
MRPL37, PSMD10, ACTMAP, SHPRH, ACTA2, ANKRD23, MRPS10, ANTXR1, KANK3, DMGDH, NQO2, RSBN1, RPS9, KCNJ5-AS1, HINFP, USP45, FEM1C, FAM91A1, ZNF593, SMAD1, MGRN1, NIPSNAP3A, FGF22, GZMB, CFAP45,
TEX13D, HMGB1, VNN1, MAS1, TRIM59, OR10W1, HSD17B14, ZNF221, REM1, ANO5, FKBP4, ARHGEF15, SERPINB2, MTCL2, PLAGL1, NAIF1, KLF11, NPY2R, TMEM178A, ZNF471, TEX47, ADAMTS10, G3BP1, BTBD9, BTG2,
PIDD1, SSR4, TK2, NRBF2, TSPAN8, IL20RB, ARPP21, FAM149A, NDUFAF4, ZMIZ1, GNAZ, CCDC90B, MBTD1, PNLIPRP1, SCYL3, LTBP1, ANO7, ZMYND12, SPATA46, CASZ1, RPP40, CELF3, CD244, CYSTM1, KDM5A,
IFNL1, MCTP1, SLC30A5, DNAH11, DUSP3, PPP1R14D, KDSR, UBE2I, ZNF799, OR2F2, PPM1L, SCRN2, TRAIP, PRRG3, POLQ, DGCR6L, GNG3, FOXI3, ZNF585A, ARMCX6, RAD9A, PAIP2B, GRAP2, APOA1, PLAAT3,
HSP90B1, OTULIN, GBP5, KIAA1614, CETP, MND1, CDK2AP1, LCE1C, FUT5, FAM50A, ALDH1L1, SOCS1, NUDCD1, RPS6KA4, SCGB3A2, STAP1, GNGT1, FGB, OPRD1, LCORL, SEC14L6, B4GALT4, CYTIP, CLIC2, NPFF,
RRS1, WARS2, CCNB1IP1, BRK1, RPL34, RIMBP2, SZRD1, SERPINA11, FAM162A, CTSL, NDST4, SIM2, CUX1, CSRNP2, SF3B1, GLUD1, SLC6A9, ROBO4, OSBPL5, NFU1, KY, ULK3, RAMP3, ISLR2, TNFRSF10A,
RNF20, ZSCAN30, NEUROD4, SMC1A, CDH6, TOP1, NUDCD2, FAM193A, DEFB134, CFAP263, PSMG3, ZNF211, APH1A, SLC30A2, CLIC1, SMARCC1, TCHP, SRGAP2, SDR39U1, SLIRP-OT1, ADAMTS7, PRSS37, ITIH5, DEFB104A, DRC11L,
FREM1, SPIN1, PPP6R1, FSD1L, GSTK1, ARL4A, LYLDT1, PTPRU, SCARB1, PWWP2B, EME1, CCK, WSCD2, ADAMTSL5, MT-ND3, MACROH2A1, ANKRD60, TDRP, TOGARAM2, CCDC160, DEK, BTN2A1, RTN4RL2, TGM1, FOXB2,
RXRA, PHF13, TBC1D22A, DEPDC1B, OSBPL7, SLC5A12, HSBP1L1, GAL3ST4, OMD, CTSK, OR2F1, MOCS1, SLC16A7, SRGAP3, SIX4, SERPINC1, ZNF195, RNF2, DDX56, CPNE2, C9orf50, TMEM179, C19orf48P, JPH4, SCN3A,
TBX18, CD58, KICS2, CYC1, DBNDD1, NDN, ZNF414, ABHD16B, SRRT, EP300, ITGA6, KRT31, KLK11, DCC, MYLK2, ZDHHC22, DDRGK1, ATXN3, DRD2, KCNJ4, ZC3H10, TNP1, HLF, DNAJC27, GSAP,
NHERF1, HTR6, WDR89, ST8SIA1, ZC4H2, TIRAP, ZFAND3, CD276, CASP1, SMIM10, NGRN, BEX4, DNAI4, MSRA, TLCD4-RWDD3, ARHGDIA, ZFP62, PDCD6IP, CLDN9, FAM227B, TCTN2, ZSCAN21, SBNO2, CBLN4, MED24,
ZNF384, NEFM, AVPI1, GPI, ZNF532, RPA3, GFOD1, ZBTB37, KRTAP9-2, TMEM14EP, PAX7, SFXN1, FARS2, LDLRAD4, GNPTG, SGTA, ZKSCAN7, ADGRG3, ACADS, PLEKHG2, IGLV3-22, SUV39H2, AUTS2, ZNF337, CPEB4,
ZNF596, SDHB, SNCAIP, HMCN2, FBXO15, ZW10, DRC4, KRTAP1-4, COMTD1, PLA1A, CPB2, C3AR1, DDX6, IFNGR2, USP13, AMER1, CPOX, ARHGEF28, P3H2, TMEM253, OPCML, DENND1A, TMEM115, ABHD16A, MIX23,
ATG4A, ABCB10, KIF4B, RBM5, EFHC2, AGAP2, CKMT1A, GRK3, SERINC3, RTP5, LRRC66, TRAJ19, LDOC1, NELFB, ABCB1, RELT, TGM5, ARHGAP11B, HEXD, ZNF660, HR, PCBD1, HACL1, RPL5, COL6A2,
IGLV3-19, FBXO40, GRIA2, BTG3, TEX22, SPP1, PPP1R2, CGRRF1, TLN2, ITK, TLR10, CES3, KHDC4, NAGS, SELPLG, ADGRD2, OLFML3, MYC, LMO3, CCM2L, ZNF781, GPRC5B, MBOAT7, FGF13, VPS41,
MCMBP, KLRF2, SRRD, PPP6R3, ZNF25, MSLNL, PATZ1, TBC1D29P, POT1, WFDC6, MCF2L2, GXYLT2, ADRB2, FKBP1C, SPRR1B, CFAP141, RLF, OSMR, SLC6A20, MB21D2, FLT4, NINJ2, CCNG1, CFAP36, QSOX1,
DPP8, PIP4K2C, MEIKIN, CHD3, ZNF724, WHR1, PGRMC2, KCTD14, TPSG1, LIN9, RPL7A, EEF1A2, CEP57L1, EIF5B, SRGN, TOP6BL, PTGER4, SESN1, REPS2, FRAS1, NOP56, DPYSL5, STRN3, KLF13, GPN3,
HAS2, FGFRL1, TMEM147, TMEM135, RPAP3, HARBI1, CCDC93, CDC14B, CHP1, PCDH9, NFS1, GNS, ANGEL2, HPGDS, NRXN2, TLCD3B, RNF223, FAM222B, ZNF316, SURF4, SUMF2, SSH3, SLC26A10P, VCF2, ZNF554,
SCN5A, BEND2, MAP7, REG3A, OR52K2, NFATC2IP, SKP2, FBXL15, CLDN2, AP1B1, VDAC3, TSPYL1, PRH1, LAP3, CBX4, GATAD2A, FAM3D, FAM120A2P, BOP1, DBX1, INHBE, SMOX, STAM2, GPR61, NYAP1,
CBY3, TOR3A, SP140L, GRIA1, CDC26, ME1, PRPS1, CNTN4, SUPV3L1, GDPD4, PRSS48, ZFX, POU4F3, EBF1, TRBV18, TTC6, C14orf119, HSD17B2, CDC27, ORAI3, FAAH2, ENTHD1, RSPO1, USP24, CLDN19,
RTEL1-TNFRSF6B, ANXA10, RHBDD3, RHOH, DDX3X, RBM20, PPP1R9B, COMMD3, ZMYM3, PDGFRB, HOXC4, CMC4, PIAS4, COL8A2, SNRPB2, HDHD3, UAP1, PSD2, MRPL24, SLC24A4, PPIC, N4BP2L2, P2RY2, LCE3B, SPMIP1,
PCDHB13, RHOV, APOBEC3G, RAB10, MINDY4, EPS8, CSE1L, SEC61G, CLDN18, TMEM145, C5orf47, TRAJ7, FITM2, ZNF780B, AQP6, SMUG1, MICOS13, SMC4, CCDC85B, RFWD3, GRIN2D, NR4A2, PFDN6, UAP1L1, ABHD14B,
TMEM170B, KAT8, CXCL8, OR51Q1, SPIRE2, CCDC122, AGBL2, TAF11, CIROZ, SLC5A10, COX6C, NKAIN2, ABCA7, NUTF2, STIP1, IDH3G, LURAP1, ZC3H18, DOLK, ZNF513, MAEL, FNIP2, ZNF45, PAM, PTTG2,
TSEN34, SPTBN1, PIANP, HPCAL4, IL17C, TRNAU1AP, SOS1, NRBP2, HARS1, ISL1, KLHL25, SEPTIN10, RNF14, BMERB1, STX1A, SAMD5, ERP27, SLC12A9, PFKFB3, POLR1B, BMF, GRAMD1C, IFT25, SPRTN, SF3B2,
TRPC7, PGS1, SELENOV, ZNF846, CELF1, TMEM237, MARCOL, RC3H1, TMEFF2, TNFSF14, ALDH1B1, MORN5, RRM2B, YWHAZ, IDH3A, SLC46A3, SLC15A4, ARHGEF9, ACSBG1, NDEL1, GRIP2, CPA6, ANKRD33B, KRT38, NGDN,
MYNN, DUSP10, CNTF, TRAF3, PTPRA, ZNF318, CDH20, PASK, NCOA3, NXT1, BRS3, RPLP1, VCP, MAP3K11, CCDC120, CEP41, NEB, TRAV13-1, TRPC3, ARRDC4, CHST4, PACS1, STEEP1, ERFL, MUC15,
C2CD4A, MCM3, NOL12, CPNE5, PARD3B, PALS1, HHIPL2, BTBD19, PHGDH, BDH1, TMEM123, IFNA8, EMC7, VAX1, DNAAF3, SMAD6, PRDM10, RNASET2, CRABP2, SLC39A9, UGT1A10, ATG13, TESK2, AGK, TRIM31,
CD109, ZBTB40, FPGS, CYP27A1, TCP11, KCTD12, PDGFA, SLC22A6, TTLL1, PPP1R26, TNFRSF9, BEST3, ZSCAN20, SEC14L1, ZNF610, SSTR5, IFNL4, MTRFR, PTTG1IP, HBS1L, ZNF653, LDHAL6A, OR5AR1, SPPL2A, HEMK2,
NGB, CYCS, ARHGAP15, RGR, RABEP2, PTGFRN, ABCA3, DOCK10, SKAP1, GRINA, RAD21, ZNF567, PDE3B, PLEKHG3, RNPS1, MTRNR2L13, OVOL2, BAP1, LAMA5, ACER3, SLC2A10, MCM5, SHD, EMC2, DUSP2,
SLC25A28, SLC28A3, TEPSIN, URGCP-MRPS24, TRBV7-2, CYBA, DNPH1, MGP, GAS2L3, STAC3, CDK18, CEP350, SLC25A6, PHTF1, ADK, SLC47A1, AKIRIN1, ZC3H13, JPH3, ANAPC4, SNUPN, DNAJC4, TXNDC17, SPC24, COX15,
UBE2J1, ARL13A, ZBTB21, FYTTD1, TRPC4, SCIMP, TBC1D9, IDH1, MYH2, HEXIM2, ABL2, CLDN3, MFF, FRMPD1, SCN1A, IMMP2L, GJC3, EIF1, GDF11, NTRK1, SAMD7, GLT6D1, SAXO2, KLRC1, NUDT12,
TIPE1, CENPN, PDHA2, C21orf91, ZMIZ2, IQCM, GPN1, CDH5, OTUB1, NUP62CL, ATP7B, WFS1, TCAIM, FERMT2, USP26, BATF3, TSEN15, ACYP2, TPCN2, HTR3A, DISP3, MTTP, BEX3, NDUFS1, ZNF395,
INHBB, PBXIP1, CNTROB, CCNP, NETO1, BAHCC1, ANKRD66, CYFIP2, TMEM265, TBX6, DNPEP, CADPS, FAM174A, ADGRA3, ZFP69B, SLC35E2B, ARHGEF2, NECAB2, LOXL3, ZBTB18, OR7G3, RAG1, PAF1, S100A6, C9orf85,
E2F7, GABRA5, FOS, MEGF9, FGFR3, CIDEC, CDK12, IRF4, RPL39L, FADD, FAM178B, OR10Q1, ERC1, ANXA13, F11, PCYOX1L, NEO1, C1QL1, DISP2, OFD1, COPB1, SFR1, GJB6, CTDSPL2, RAC3,
KIF5B, TMC2, LPIN2, VAMP1, UNKL, OXSM, TSPYL5, SRP19, CD40, C8B, TSSK6, SCAMP5, CA8, LY6G6C, OCLN, EIF2B5, GTF3C1, SERPIND1, ZNF423, SLC25A35, SLC9A1, PRKG2, NLRC5, MSRB3, COL18A1,
CRACR2A, TBC1D16, CEBPD, MARS1, GPR85, CEACAM1, FBXL16, ZNF26, ART1, ADAM32, SMCO1, HDAC11, DRC9, IARS1, CYRIA, RNF224, MST1R, EHF, MAB21L4, C1orf162, POLR2M, MT1X, ERCC4, IZUMO4, RPS6KA2,
ACACB, OR9Q2, TDRKH, PXMP2, C2CD4B, EFNA2, CDKAL1, CCL17, PRRT4, IL10, GALT, LNX1, TMEM205, ADGRB2, AGO1, E2F5, TMEM11, C16orf86, NKX2-3, EEF1AKMT2, OGFOD2, ARRDC2, SULT1C2, INO80E, CCDC137,
RPS6, NUF2, IGFBP5, TRIM40, SEBOX, TRAJ47, ODR4, NODAL, GRIN3B, DEGS1, FXYD3, MYT1, ASTE1, TICAM2, MLKL, FANCM, UQCRH, NDUFC2-KCTD14, TAF5L, TMED10, AGBL1, SAFB, ITGA9, NARS1, SDR9C7,
TCF7, ARL6IP4, FAM110B, GBP4, PFKFB1, HUS1B, E4F1, CDH2, XYLT1, MRPL47, SYPL1, CLEC10A, ESX1, GLTP, ALAS2, BCLAF3, FIGLA, DNAJC5G, FSCN2, SUGT1, APOBEC3F, SLA, LEP, TCFL5, SCN8A,
MOCOS, UBE2S, USP25, FEM1B, IGFL1, MAP1A, LGI4, COQ9, IGHM, C11orf24, RGCC, SSRP1, EIF2S1, OR10D3, ASB8, ZNF366, RHOD, NMRK2, KCNH2, PLSCR4, SLC39A3, TSLIG3A, AJAP1, RCCD1, ECD,
ECHDC2, EPS15, RPRD1B, TRAJ2, ANKRD29, PDZRN4, TAOK1, DLGAP1, MMP26, UBE4A, TMEM63A, GEMIN2, HSPA9, IGSF3, GSDMA, BNIP1, DZIP1, CREB1, IGLV2-33, CISD3, FBXL14, NUP205, BANP, PDGFRA, UBA3,
SPMIP7, NKD1, STARD6, CLEC7A, ZNF497, SRSF8, FAM171A1, SLC71A3P, GTSE1, E2F2, KIF3C, EPHA5, SYTL4, KLK13, GUSB, SHANK3, GON4L, METRNL, CPA1, LYSMD4, PCGF2, PCDHGC4, OXER1, MAPK8IP1, TIE1,
LIN7C, USP44, NCLN, INTS13, FYB1, ITPA, IPPK, ZFAT, ZNF577, ZBTB38, OPHN1, GTF3C5, CEP43, TTC12, UGT3A2, CACNA2D1, ETS2, PLOD2, LGI1, ANKRD44, GBGT1, SLX4IP, AGPS, NFKBIA, RECQL4,
TPX2, TACO1, RBBP8NL, GPCPD1, RPS3A, SRD5A3, TUBB, C2CD2, CHSY1, MZT2A, NKX6-2, HCN3, GALNTL5, AFAP1L1, TOX4, NOX1, EREG, SLC6A8, DSC3, PHF14, R3HDM1, PTPN2, NRROS, PCOLCE, GARIN6,
LECT2, IPO7, ZNF831, CIMIP4, DFFB, ARIH2OS, SLC44A5, SLC38A10, MFAP2, SHISAL1, MLLT3, CNMD, PEAR1, TAS2R40, ZNF558, CALML6, NRG3, MRPL57, PNMA3, ESM1, IFIT3, XIAP, ALG5, CALCRL, KLHL26,
ABHD12, CEP112, PTEN, CCNJL, GLA, ISM1, BCLAF1, ROCK2, HMGXB3, ICAM4, FGD5, FCN2, EXOSC10, RAB25, UGT3A1, SUMO4, SLC25A33, ZNF445, MTX1, RBM12B, SLC22A24, ACACA, MET, C1orf122, TMEM87A,
SPC25, PDE11A, IFIT5, AP2B1, SERINC5, COMMD10, ARSJ, CAPNS1, ARFIP2, ADRA2B, TMEM175, GYPC, ZBTB24, SLC32A1, PHKG1, PPA1, TRPV2, GM2A, FAM241A, IGIP, ZNF321P, RCOR1, UBE3B, PCDHGA5, BRPF1,
CNOT6, GPS2, ZNF706, COA4, GPR37, ANXA8L1, IGLV4-3, TMEM67, P2RX6, KDM5D, KLRB1, DYNLRB1, ACTN2, TRIM55, GPR87, RAB18, PBX4, MACF1, XIRP2, RNF168, RHBDD1, AQP7, CHMP4A, EIF5, CST11,
EGLN2, GRSF1, FSTL5, FNIP1, RPL36A-HNRNPH2, SRP54, POGLUT2, COPS7A, CYP27B1, CGN, OR5D14, GRID2, TMEM150A, NR2E3, ID2, PPP6R2, MROH9, SCLT1, ARHGDIB, NYX, HSPH1, ELOC, TRMT1L, CUBN, OSGEP,
PPFIA3, ZMYND10, HTR1B, PLCG2, SGPP1, GREM2, GSPT1, WIZ, FTH1, PLEKHF2, WDR47, GRB7, ABCG5, AKAP1, RPL18, HNRNPC, POTEC, PINX1, FAM185A, SCAND1, GOT1, DMPK, PDE7B, USP32, MCM7,
QPRT, AP3M1, MYLK, ZNF343, DHRS2, MED12L, CFAP57, POGLUT3, CNN2, ANKRD13D, HOOK1, PARP9, CAVIN3, RAB5IF, MANSC4, SYCN, TRAF5, POLG2, ANKRD13B, PSCA, PLA2G15, ENOX1, RPL24, EGR3, AMHR2,
TSBP1, SLC1A7, VASH1, SPEM3, ST6GAL2, MFN1, CYP7B1, ABCC12, LY96, NUDT1, PTPN6, USP11, CTTN, RNF144A, TAS2R3, TUB, C6orf141, KLF4, TRAV6, KRT16, OR5B12, CPEB3, COQ6, UBALD1, WIPI1,
SVIP, TAF1, CIDEB, PLAC1, MYH15, SRSF2, NFIC, SYT8, TEAD1, KRT27, TEX38, ERICH5, HSD11B1, VAMP8, PANX1, CCDC14, ANAPC5, ATP6V0C, TERF2, TCEANC2, PNPLA8, AVEN, HHIP, USP17L24, E2F1,
NAPRT, RNF222, ZNF710, USP27X, KLF8, OXCT1, ATP5F1C, GFRAL, MCM2, IGF2BP2, GLP2R, PPM1E, ZNF92, TEX2, MTA3, ZMYM2, TMEM174, TMEM255B, DPM2, C19orf44, SLC25A2, KCNS2, GDF9, TRAPPC6A, EXOSC4,
GFRA1, ZNF16, CSF2RB, TRBV30, CTNNA1, TPGS1, C9orf153, CIB1, RPGR, THAP11, PCM1, CXXC1, PRKAR1A, CASP12, CAB39L, OR52Z1, ATRIP, ST7L, PRDM14, PBX3, TMEM219, CASTOR1, AIRIM, AEBP2, PEX11A,
SETDB1, DIMT1, ATP5MC2, FANCI, LIPT1, LRRC28, ABCC2, SSX2IP, HSPA4L, PHF11, MAN2B1, SMAP1, SPINK4, CSPP1, KCNJ1, PDXDC1, SYCE3, TTBK1, MS4A5, CYP11A1, RIMS4, PKD2, RAD51, ATP11B, PIM1,
TXNRD2, GJE1, ACSF3, XXYLT1, ZDHHC20, CMTM5, GPR135, PDK2, EXOC3L1, UTRN, SPA17, CAMKK2, ASCL4, ASAH2B, UCP3, MXD4, LRFN2, C1QTNF9, NREP, RASGRP1, DAOA, UBE2D4, TIMM10B, ECE1, NDUFA7,
C8orf33, AUH, HPSE, ZNF570, GMCL1, ZMYM1, PICALM, CTXN1, KIF3B, XKRX, OR6C3, SLCO4A1, GRIA3, NRIP2, SLC35H1, TRIP12, RAB11A, TMPPE, BEAN1, SOX14, TENT5C, FAM81B, TFPI2, ZNF672, SGO1,
ALOX5AP, TAL2, F11R, CCDC158, MAPKAP1, EMX1, RPN1, KLK9, HCST, APC2, CNPY3, CCDC30, TRMT112, TSHZ2, PDE6B, PAQR6, CCL26, EGR2, PROKR1, GLS2, RAP1GDS1, CD80, ZNF813, PRR16, TMCO5A,
KDM6B, STMN4, MS4A14, DNER, C11orf42, TRAV2, SMAD3, MTF2, RAB42, TTC1, SPATC1, ACTR8, RGL3, DYNC1LI2, ACAD10, KIF15, NUDT16, SPAG11B, CCND2, ASCL3, KBTBD4, SERPINA7, LYG1, LHFPL4, DUSP15,
RGS9, FAM135B, UBA7, CTSF, ESPL1, OTOP3, CIRSR, NPTX2, MAPK4, OASL, IL22RA1, ZBTB8B, ARHGEF16, CNBD2, ZNF695, SNAI2, KIF17, C1orf141, RCL1, DCAF10, WDR5, LDHC, BBS5, ZDHHC15, NCAPD2,
SLC5A1, ACER1, IPO13, PCLO, EIF4E1B, PCDHA2, TMX2, GMPR2, LRRN4, MOGAT2, CCN1, APMAP, PARP1, SYT7, SYS1-DBNDD2, ZNF891, PEDS1, C1QTNF7, MAPK14, TCERG1, COL22A1, DNAJC17, GALNT7, C6orf15, C6orf58,
AQP1, KPNA2, ERLEC1, CCDC9, MSH3, SNAP23, ACTG1, DMRTC2, CHMP1A, CDT1, DNAJB11, C11orf68, CHPT1, CCDC166, SPDYE4, TMPRSS4, CAPG, ARNT2, VIP, TSPAN13, TRBV7-9, HOXA6, PHF1, ZNF764, LCLAT1,
GTPBP2, TNFRSF21, PRSS12, CERS5, TBCCD1, SEL1L2, PLEKHO2, UROC1, RSRC1, NRGN, MORN1, TMEM247, DAAM1, SPG21, RNF41, RGS7, SFTPD, CCNYL1, IQUB, OR2G3, FAM120C, DNAAF2, SCGB1D2, RDM1, HLA-C,
KPNA3, GUCA2B, COPZ1, TUT4, ZNF264, CATSPERT, ATP6V1G1, EPB41, VPS39, COL24A1, TAF15, GSTM3, TRBC2, ADD1, MAST1, CD81, TTC34, TFIP11, NR1H2, ALG6, TIMELESS, FOXF1, PROP1, PRKCSH, STX18,
SMPDL3B, RNF150, ITGA4, RBM8A, KLF3, DSCR4, TRBV12-3, KRT8, SHB, KITLG, SLC13A5, NRIP1, GRK2, HSD17B12, DPH1, ZHX2, TRPA1, SLC27A5, CCDC85A, AP4B1, MTRNR2L7, PPP2R2A, THOC5, MTMR14, MRPS18C,
SERHL2, NUDT7, CCDC185, TRNP1, TP53RK, MTMR2, LST1, STXBP6, PLAT, PABPC1L, CYP20A1, ZC2HC1C, ELP2, SMAP2, TMEM68, HOXB4, GPR21, OPRL1, ACTBL2, AP2M1, SCAF4, PGPEP1, KLHL2, PLXND1, BAZ2B,
IGLV3-10, RBPMS, TMEM14C, MFHAS1, EFNB3, PYY, IGFBPL1, TENM1, SLC9D1, EEF1G, CHDH, JADE2, MEF2C, ALOX5, G0S2, ATOH8, BAIAP2L2, KYAT3, SLC8A3, MPI, VIPR1, SPTAN1, SSH2, TBXAS1, ZNF735,
OXA1L, RPS23, EIF1B, SNRPN, GTF3C6, SFT2D1, MBTPS2, ALKBH4, SLC9A5, PWWP2A, CD24, ORC5, NDUFV2, SLTM, UBA2, ZDHHC13, KRT85, CASP9, HCFC2, LBX2, SLC35G2, TPO, CYP4Z1, FBXL8, RACK1,
ZNF563, COL3A1, LRRTM3, ZKSCAN1, CHAF1B, MEX3D, FBXO2, PKHD1L1, VPS16, ZNF160, TRAJ29, TET3, GTF3C3, AHCY, LRRC52, TGIF2-RAB5IF, KTN1, LOXHD1, KRTAP4-7, ECI1, CMPK1, DOCK2, HIBCH, PTPMT1, MRPS14,
PBDC1, TNFRSF12A, TRIM77, CCT6B, NAB1, POU5F1B, TMED7, QSER1, PAK3, YBX1, TEAD2, FCER2, CLEC2D, SIRPG, FAM184B, ERGIC3, FGF5, PAQR4, MIEF1, MN1, TYW2, CCDC112, SMIM28, UCHL3, MTBP,
SUB1, RNF10, RAB3GAP2, CD99L2, EIF2S2, SLC5A5, PRELID3A, ADIRF, GLYAT, CPSF6, SEMA3F, NACAD, AGFG2, MMEL1, ARL5A, DKK3, TFB2M, ZNF443, BTBD16, RGSL1, XRCC5, FOXRED1, MAT2A, EIF4EBP1, ADCY5,
FXR1, STRIP1, RCBTB2, TBC1D7, VTN, AMFR, CEBPG, ZNF510, MYT1L, DTX4, MIR9-1HG, NDRG4, SCAF8, PRLHR, NUCLEOLIN, TMOD2, C2CD4D, TJP3, TRPM2, MBL2, FHL1, C3orf85, RIC1, LZTS2, NDST2,
EFCAB13, HMGCLL1, CARD16, RYBP, ECM2, TSHZ3, WNK1, SS18L1, MED12, TBL1XR1, CHRNA3, MIA3, SLC25A48, EPC2, LCK, TMEM179B, PAWR, CLTA, DLL1, DNAJB9, AFTPH, SLC35E4, POLG, RHOBTB3, BCL2L1,
RBM45, NAV2, CFAP77, SLCO1B7, CCT3, RAD54B, CYP1A1, INCENP, CYP39A1, SLC1A2, YRDC, PRADC1, CHRNE, LGALSL, ZNFX1, RRN3, NDUFAF3, GPR26, LYPD6, LRMDA, GIT2, NME9, ARHGAP24, MATCAP2, PRSS2,
IGLV7-43, DHX57, MEPE, FUZ, IL17RA, TATDN2, MOSMO, SHE, IMP4, AQP4, MPP1, DHX38, FAM241B, SH3BP5L, SETD3, LMCD1, ANKRD46, RAB5A, WASHC4, RARS1, C1orf210, CASS4, AKIP1, PCDHB2, CARD6,
NHP2, PRMT7, CHRNA5, CCDC85C, SPP2, STAG2, ZYG11A, SBK1, PREX2, TAS1R3, CYB5R5, SLC13A1, H2BC18, PPIE, DDHD1, FMNL2, FUCA2, SEC24D, SWAP70, PCDH12, RAB6D, OR5I1, PIGB, SLC35A5, SLC30A1,
HNF1B, TFAP4, TLCD3A, IGHV3-7, MFSD6L, TSPAN19, SPINK9, LRRC7, PPP1R8, FBL, AIPL1, TRIT1, GOLGA6L1, FTSJ3, SLC36A3, TYW3, CC2D2B, CYP2R1, MC1R, RAB26, IFT74, JPT1, TMEM43, GINS2, CDK17,
FBXO39, DHFR2, TMIGD1, TMEM121B, PIK3C2B, BCL6B, CTSA, OGFOD3, HNRNPL, KIAA1143, SH2D7, TMOD4, GOLT1B, KLHL27, SEMG2, PARP8, NKX1-1, VSIG10L, PLXNC1, CNKSR2, TNFRSF11A, NDUFAF7, BCAN, PTAR1, UQCC3,
SLC25A21, TTYH1, LOC441493, NPC1, ADAM30, TINAG, MAP7D1, PNKD, LHFPL5, MSMP, VTI1B, DYRK1A, RBM48, TUFT1, DOLPP1, ACSBG2, SLC35G3, ZNF230, EPN1, NFKBID, IGFLR1, ASPNAT, DSCR8, POLR3A, MTRNR2L8,
RRP8, MRPL48, GNB3, SCAP, FAM13A, KLHL13, TSLP, EFCAB11, KHK, MAP3K19, FSTL1, NUDT13, RDH12, MTR, GALM, FGD3, DACT3, NSDHL, MCUB, ATP2A1, P2RY6, SUCO, C11orf86, CPD, ERN1,
KCNH8, TRBV7-3, GATA5, ETDC, LOC400499, CRPPA, CD6, KCNH5, SURF2, PM20D2, PRX, TFDP2, P3R3URF-PIK3R3, GRAMD2A, GUCY2C, GPC6, ZNF516, RABL6, DIS3, MRFAP1, SLC16A9, HDAC4, IMPA1, NAP1L5, ZNF687,
BET1L, RAB3D, METTL1, DYNLL1, PNPLA1, TRAJ38, STAB2, NT5DC2, ATG14, RAB2B, MAN1B1, SLF2, PAN2, FCER1A, NR3C1, FNDC8, DPEP3, PRKAB1, PTGR2, GTPBP3, SIPA1L1, ANKAR, TRAP1, STC2, AP1M1,
UGT1A5, HTR2B, PRKDC, OSTM1, MECR, WFDC13, LBHD2, CREM, HCK, LY6D, MAP3K20, CYP4F3, DIRAS3, TRAPPC13, BFSP2, SOX4, BTBD10, NOPCHAP1, ANKHD1, NR1I2, DEMA1, STEAP2, EXOC3L4, DCAF6, SMIM12,
SPAG7, TRBJ2-7, TTLL13, TMED5, ZNF37A, SLC25A37, ELP3, UCK2, TRAV22, MT1E, BLTP3B, SCRN1, SERPING1, SMG5, ZZEF1, MED9, PTGR1, ABCC5, MTREX, ZFHX4, KLHL8, TRPV1, HSCB, CDK14, KCTD2,
BTBD2, LIME1, SPMIP6, SMIM8, ANXA8, EPB41L1, AKAP19, GRM5, JOSD2, MAD1L1, RSPH9, GZMK, CD38, ARHGEF1, PRPF40B, PSMA1, TFRC, ZFTA, GOLGA2, GZMM, DDB2, KRTAP9-6, JAG2, NME7, ADAMTS15
